Organism: Homo sapiens
Source: DisGeNET, all sources
Class: Disease or Syndrome

Score 0.3 or more (1):
- STAT3 (signal transducer and activator of transcription 3)

Score 0.1 to 0.3 (81):
- ADCY7 (adenylate cyclase 7)
- ALDH2 (aldehyde dehydrogenase 2 family member)
- CAMK4 (calcium/calmodulin dependent protein kinase IV)
- DAG1 (dystroglycan 1)
- FAP (fibroblast activation protein alpha)
- FLT3 (fms related receptor tyrosine kinase 3)
- FUT2 (fucosyltransferase 2 (H blood group))
- GPR35 (G protein-coupled receptor 35)
- IL2RA (interleukin 2 receptor subunit alpha)
- IRF5 (interferon regulatory factor 5)
- JAK1 (Janus kinase 1)
- LPP (LIM domain containing preferred translocation partner in lipoma)
- SMAD3 (SMAD family member 3)
- NTRK1 (neurotrophic receptor tyrosine kinase 1)
- TNFRSF11B (TNF receptor superfamily member 11b)
- PSMD5 (proteasome 26S subunit, non-ATPase 5)
- PTPN2 (protein tyrosine phosphatase non-receptor type 2)
- RAB5B (RAB5B, member RAS oncogene family)
- RAB5C (RAB5C, member RAS oncogene family)
- SLC22A5 (solute carrier family 22 member 5)
- STAT4 (signal transducer and activator of transcription 4)
- SUOX (sulfite oxidase)
- TG (thyroglobulin)
- TPO (thyroid peroxidase)
- TYK2 (tyrosine kinase 2)
- UBE2L3 (ubiquitin conjugating enzyme E2 L3)
- CCN4 (cellular communication network factor 4)
- SH2D2A (SH2 domain containing 2A)
- ELMO1 (engulfment and cell motility 1)
- TNFSF15 (TNF superfamily member 15)
- SH2B3 (SH2B adaptor protein 3)
- RASGRP1 (RAS guanyl releasing protein 1)
- PLXNC1 (plexin C1)
- DLEU1 (deleted in lymphocytic leukemia 1)
- VAV3 (vav guanine nucleotide exchange factor 3)
- CD226 (CD226 molecule)
- ATXN2L (ataxin 2 like)
- FNBP1 (formin binding protein 1)
- ADGRL2 (adhesion G protein-coupled receptor L2)
- CRB1 (crumbs cell polarity complex component 1)
- TMEM131 (transmembrane protein 131)
- PTPN22 (protein tyrosine phosphatase non-receptor type 22)
- IGF2-AS (IGF2 antisense RNA)
- UBASH3A (ubiquitin associated and SH3 domain containing A)
- ATG16L1 (autophagy related 16 like 1)
- ZMIZ1 (zinc finger MIZ-type containing 1)
- ARHGAP31 (Rho GTPase activating protein 31)
- PLEKHA1 (pleckstrin homology domain containing A1)
- BACH2 (BACH transcriptional regulator 2)
- ERAP2 (endoplasmic reticulum aminopeptidase 2)
- CARD9 (caspase recruitment domain family member 9)
- ANKRD55 (ankyrin repeat domain 55)
- ARID5B (AT-rich interaction domain 5B)
- NEURL4 (neuralized E3 ubiquitin protein ligase 4)
- NKD1 (NKD inhibitor of Wnt signaling pathway 1)
- KCNH7 (potassium voltage-gated channel subfamily H member 7)
- ANKRD30A (ankyrin repeat domain 30A)
- C1QTNF6 (C1q and TNF related 6)
- RMI2 (RecQ mediated genome instability 2)
- LRRK2 (leucine rich repeat kinase 2)
- CPT1C (carnitine palmitoyltransferase 1C)
- IL23R (interleukin 23 receptor)
- PUS10 (pseudouridine synthase 10)
- MB21D2 (Mab-21 domain containing 2)
- SPATA13 (spermatogenesis associated 13)
- CUTALP (cutA divalent cation tolerance like, pseudogene)
- CCDC88B (coiled-coil and HOOK domain protein 88B)
- LURAP1L (leucine rich adaptor protein 1 like)
- C12orf42 (chromosome 12 open reading frame 42)
- LINC02649 (long independently transcribed non-coding RNA 2649)
- C1orf141 (chromosome 1 open reading frame 141)
- CARINH (colitis associated IRF1 antisense regulator of intestinal homeostasis)
- INS-IGF2 (INS-IGF2 readthrough)
- AHI1-DT (AHI1 divergent transcript)
- MIR3681HG (MIR3681 host gene)
- LINC01250 (long independently transcribed non-coding RNA 1250)
- LINC00824 (long independently transcribed non-coding RNA 824)
- PTCSC2 (papillary thyroid carcinoma susceptibility candidate 2)
- LINC00993 (long independently transcribed non-coding RNA 993)
- LINC02341 (long independently transcribed non-coding RNA 2341)
- LINC02357 (long independently transcribed non-coding RNA 2357)

Disease: AUTOIMMUNE DISEASE, MULTISYSTEM, INFANTILE-ONSET, 1
UMLS: C4014795
